ciliary transition fiber (GO:0097539)
Mus musculus, miEAA, GO Annotations indirect mature

microRNAs (7):
mmu-miR-125a-3p, mmu-miR-136-5p, mmu-miR-3078-5p, mmu-miR-3473d, mmu-miR-425-5p, mmu-miR-674-5p, mmu-miR-7b-5p
